# JUNB (JunB proto-oncogene, AP-1 transcription factor subunit)

Organism: Homo sapiens
Source: ChEA3 tissue library, adipose
Content: genes co-expressed with the factor in samples of this tissue

Co-expressed genes (300):
SOCS3, CSRNP1, NR4A1, NR4A3, SLC2A3, NFKBIZ, FOSB, DUSP1, IER2, GADD45B, ARID5A, PPP1R15A, FOSL2, MYC, KLF4, SLC25A25, FOS, TRIB1, C11orf96, MCL1, SEMA4A, PIM1, SERTAD1, ADAMTS4, ZFP36,
ADAMTS1, EGR3, PPP1R15B, PLK3, NR4A2, HBEGF, OSM, CXCL2, JUN, SBNO2, MIDN, RPL3P6, PLSCR2, BHLHE40, ZNF331, SIK1, KDM6B, MARK2P8, DUSP2, GPRC5A, RPS16P5, SELE, BANF1P1, RP11-631M6.3, UBE2CP3,
C2CD4B, C7, RP11-16E23.4, RP11-415I12.2, CDH19, TBX20, CHD1, NAMPT, ELL, C11orf91, ATF3, THBD, EGR2, MAP3K8, ZNF460, PEBP1P3, C3orf36, PPRC1, PDE4B, RP11-293A21.2, DLC1, CHSY1, GATA6, LETM2, RFX2,
EGR1, ETS2, SGK1, RP11-391L3.5, NFKBID, CTD-2036J7.1, RP11-86K22.1, RP11-43D4.2, PDCD1, EIF4EP1, BLZF2P, ACSM6, PGAP1, TLNRD1, LONRF3, ETF1P2, NFATC1, CEBPD, CH25H, RP11-274J7.3, CH507-42P11.8, IGHV2-26, CRISPLD2, DYNLT4, RP11-384A12.1,
RP5-916O11.3, RPL12P31, CYSLTR2, AC012314.19, IGHV3-64, GPRC5D, USP36, RP11-254B13.4, RP11-342F17.1, IL4R, LMNA, RP11-354B3.1, CREM, PLAUR, CCL2, PNRC1, ARL5B, IRF1, RP1-47A17.1, SLFNL1, COL4A4, SOX17, PLCG2, ADAMTS9, RARA,
IGHV4-55, ITPKC, RRP12, CEMIP2, NFATC2, NLRP3, IGLV2-11, SAMSN1, IL17REL, RP11-486B10.4, JUND, CDC42EP2, CTC-232P5.4, MAP3K14, RPL4P6, RPS20P22, QRFP, CD69, JMJD1C, ITPRIP, SPATA31G1, AC096921.2, FDPSP3, ALDH7A1P2, SLC25A44,
RHOB, CH17-60O17.5, RGS16, TRA2B, IGKV1-33, NFIL3, BACH1, ZC3H12A, COL4A3, DUSP5, RGPD5, DOT1L, PRELID1P3, METRNL, RELT, PDCL3P5, SPSB1, MAT2A, RP11-367H5.8, IGHA2, RP1-229K20.5, RPS20P15, RP11-571F15.2, HIVEP1, ADAM8,
SEMA4C, ASTL, RANBP2, NFKB1, AP004290.1, RP11-392A14.9, RP11-117N2.2, JMJD6, IGHG2, RP11-456P18.2, AC010240.2, TSC22D2, ADAMTSL2, SH2B2, IGHV3-21, GSTM3P2, AC002543.2, IGHA1, CCL11, TREML4, RELB, CH17-212P11.4, STAB1, HOMER1, CTD-2024I7.1,
RNF122, ZNF415P1, KLHL15, RXFP4, ICAM4, TMEM14EP, UBR4, TVP23CP1, LRP1, RP11-745A24.1, SLC10A1, TREML5P, SNAI1, RP11-668G10.2, ITGB8, TEDC1, RP11-142L1.3, FBXW4P1, THBS1, LDLR, RP1-229K20.8, IGLV1-40, ARID5B, KLF10, MROH5,
MRPS33P2, PXDNL, ATP5PDP4, DPRXP1, IGKJ5, FCAR, IGHV1-2, STAT3, LINGO3, CDC42EP4, FABP2, CCDC141, ZBTB21, IGKV1D-13, VMP1, GAS7, IGKV3-15, MAFK, IGLV1-51, HES1, RP11-47A17.2, UGCG, CCL8, IGHV4-39, RP11-739N20.3,
IGLC7, RP11-356I18.1, SLC25A47, RP1-168P16.3, RPL21P23, RP5-979D14.1, IGLV3-21, AF196972.3, AL136097.1, IGHV4-61, MARCHF3, RP11-767L7.1, SOD2, LIPN, ERN1, IGHV4-28, AC073052.1, ITPR1, IGHV3-33, BRD1, SLC11A1, SAMD11P1, TREH, ATP6V0E1P1, BCL3,
AC005105.2, SKIL, AC005042.2, DDX21, RP11-484L7.2, MGAM, LIF, ARAP2, EIF4A3, CH17-60O17.7, IGLV6-57, GFPT2, IGHV3-74, BCOR, IGKV4-1, SUMO2P8, AC141272.1, S1PR3, KBTBD11-OT1, IGHG1, IGHJ4, LMTK1, MTCO3P23, ARC, VPS37B
